# SREBF and miR33 in cholesterol and lipid homeostasis

Organism: Mus musculus
Source: miEAA, miRPathDB WikiPathways mature

microRNAs (7):
- mmu-miR-1941-5p
- mmu-miR-22-3p
- mmu-miR-27a-5p
- mmu-miR-467b-5p
- mmu-miR-467e-5p
- mmu-miR-467h
- mmu-miR-99b-5p
